# Ribose-5-phosphate Isomerase Deficiency

Organism: Mus musculus
Source: SMPDB, Enrichment Map gene sets
Note: members projected from human orthologs

Genes (13):
- Aldob (aldolase B, fructose-bisphosphate)
- Dera (deoxyribose-phosphate aldolase)
- Fbp2 (fructose bisphosphatase 2)
- Gpi1 (glucose-6-phosphate isomerase 1)
- H6pd (hexose-6-phosphate dehydrogenase (glucose 1-dehydrogenase))
- Pfkm (phosphofructokinase, muscle)
- Pgd (phosphogluconate dehydrogenase)
- Prpsap1 (phosphoribosyl pyrophosphate synthetase-associated protein 1)
- Rbks (ribokinase)
- Rpe (ribulose-5-phosphate-3-epimerase)
- Rpia (ribose 5-phosphate isomerase A)
- Taldo1 (transaldolase 1)
- Tktl1 (transketolase-like 1)

Identifier: SMP0120584
